Organism: Arabidopsis thaliana
Source: Plant Cistrome DAP-seq (O'Malley et al. 2016)
Assay: DAP-seq on native, methylated leaf genomic DNA
Peaks: 293
Target rule: peak summit from 1,000 bp upstream to 200 bp downstream of the gene start

Genes with a peak near their start (120):
2A6, ABCB17, ACLA-1, AGP6, AHP5, AT1G02360, AT1G09410, AT1G10180, AT1G14990, AT1G17640, AT1G19240, AT1G19380, AT1G21520, AT1G30720, AT1G36970, AT1G51370, AT1G51645, AT1G51805, AT1G51860, AT1G52200, AT1G59570, AT1G59910, AT1G63740, AT1G65486, AT1G67635,
AT1G72060, AT1G76070, AT1G76780, AT1G77290, AT1G78190, AT2G01560, AT2G33780, AT2G34930, AT2G36440, AT2G37975, AT2G39980, AT2G40010, AT2G40020, AT2G40113, AT2G42060, AT3G01513, AT3G04721, AT3G10250, AT3G13500, AT3G17130, AT3G18280, AT3G27150, AT3G41761, AT3G57700, AT4G00005,
AT4G03460, AT4G20100, AT4G20770, AT4G20920, AT4G23460, AT4G34150, AT5G01670, AT5G06480, AT5G11970, AT5G18210, AT5G25440, AT5G25450, AT5G36925, AT5G38270, AT5G39020, AT5G39770, AT5G44090, AT5G44920, AT5G51730, AT5G55131, AT5G55132, AT5G55600, AT5G55610, AT5G59990, AT5G63168,
AT5G67010, AT5G67020, AT5G67410, AT5G67411, ATB' GAMMA, ATHAL3B, ATSAC1B, BPEp, CARA, CERK1, CK1, CNX5, CW9, CYCB2;4, CYP78A8, DABB1, ELF5A-3, emb2746, EMB3123, FCLY, FRS4, FRU, GSA1, LDOX, LHT7,
LOG5, LOL2, LSF1, LYM2, MMD1, MPK2, MYB41, OVA5, PGR5-LIKE A, POLA2, PPI2, PR4, PSK6, PUB12, RPM1, TAF4B, TOP3A, TT2, UPS1, VSR5

Regulon: WRKY6 binding targets
Family: WRKY
Product: WRKY family transcription factor
GEO sample: GSM1925728
